Single cell expression cluster 55: Myocytes - Oxidative muscle function
Homo sapiens, Human Protein Atlas

Genes (145):
- ABHD18 (abhydrolase domain containing 18)
- ACOT11 (acyl-CoA thioesterase 11)
- ACTN2 (actinin alpha 2)
- ALPK2 (alpha kinase 2)
- ANKRD2 (ankyrin repeat domain 2)
- ARIH2 (ariadne RBR E3 ubiquitin protein ligase 2)
- ASB10 (ankyrin repeat and SOCS box containing 10)
- ASB15 (ankyrin repeat and SOCS box containing 15)
- ASB18 (ankyrin repeat and SOCS box containing 18)
- ASB5 (ankyrin repeat and SOCS box containing 5)
- ATP1B4 (ATPase Na+/K+ transporting family member beta 4)
- ATP2A2 (ATPase sarcoplasmic/endoplasmic reticulum Ca2+ transporting 2)
- BICD1 (BICD cargo adaptor 1)
- BIVM-ERCC5 (BIVM-ERCC5 readthrough)
- C10orf71 (chromosome 10 open reading frame 71)
- C1orf21 (chromosome 1 open reading frame 21)
- CCDC9B (coiled-coil domain containing 9B)
- CCR3 (C-C motif chemokine receptor 3)
- CDK8 (cyclin dependent kinase 8)
- CHCHD3 (coiled-coil-helix-coiled-coil-helix domain containing 3)
- CKMT2 (creatine kinase, mitochondrial 2)
- CLIP1 (CAP-Gly domain containing linker protein 1)
- COLQ (collagen like tail subunit of asymmetric acetylcholinesterase)
- COX10 (cytochrome c oxidase assembly factor heme A:farnesyltransferase COX10)
- CSRP3 (cysteine and glycine rich protein 3)
- CTNNA3 (catenin alpha 3)
- DPF3 (double PHD fingers 3)
- DTWD2 (DTW motif tRNA-uridine aminocarboxypropyltransferase 2)
- ENGASE (endo-beta-N-acetylglucosaminidase)
- ENSG00000144785
- ENSG00000206549
- ENSG00000256591
- ENSG00000268163
- ENSG00000285130
- ENSG00000286221
- ETFDH (electron transfer flavoprotein dehydrogenase)
- EXOG (exo/endonuclease G)
- EXOSC7 (exosome component 7)
- FAM86B2 (family with sequence similarity 86 member B2)
- FBXO40 (F-box protein 40)
- FHOD3 (formin homology 2 domain containing 3)
- FLRT1 (fibronectin leucine rich transmembrane protein 1)
- FTCDNL1 (formiminotransferase cyclodeaminase N-terminal like)
- FYCO1 (FYVE and coiled-coil domain autophagy adaptor 1)
- GABPB2 (GA binding protein transcription factor subunit beta 2)
- GAS2 (growth arrest specific 2)
- GPD1L (glycerol-3-phosphate dehydrogenase 1 like)
- GRIP2 (glutamate receptor interacting protein 2)
- HADHB (hydroxyacyl-CoA dehydrogenase trifunctional multienzyme complex subunit beta)
- HDDC2 (HD domain containing 2)
- HERC1 (HECT and RLD domain containing E3 ubiquitin protein ligase family member 1)
- HFM1 (helicase for meiosis 1)
- HMG20A (high mobility group 20A)
- HS3ST5 (heparan sulfate-glucosamine 3-sulfotransferase 5)
- ICE2 (interactor of little elongation complex ELL subunit 2)
- IDI2 (isopentenyl-diphosphate delta isomerase 2)
- IL17D (interleukin 17D)
- IMMP1L (inner mitochondrial membrane peptidase subunit 1)
- KLHL38 (kelch like family member 38)
- LARP1B (La ribonucleoprotein 1B)
- LDAF1 (lipid droplet assembly factor 1)
- LDB3 (LIM domain binding 3)
- LGR5 (leucine rich repeat containing G protein-coupled receptor 5)
- LRRC14B (leucine rich repeat containing 14B)
- LRRC2 (leucine rich repeat containing 2)
- LRRC39 (leucine rich repeat containing 39)
- MATR3 (matrin 3)
- MCEE (methylmalonyl-CoA epimerase)
- MED9 (mediator complex subunit 9)
- MICU1 (mitochondrial calcium uptake 1)
- MLYCD (malonyl-CoA decarboxylase)
- MROH8 (maestro heat like repeat family member 8)
- MYBPC1 (myosin binding protein C1)
- MYH7 (myosin heavy chain 7)
- MYH7B (myosin heavy chain 7B)
- MYL2 (myosin light chain 2)
- MYL3 (myosin light chain 3)
- MYO18A (myosin XVIIIA)
- MYOM1 (myomesin 1)
- MYOM2 (myomesin 2)
- N4BP2L2 (NEDD4 binding protein 2 like 2)
- NDUFAF5 (NADH:ubiquinone oxidoreductase complex assembly factor 5)
- NEU3 (neuraminidase 3)
- NHLRC2 (NHL repeat containing 2)
- NIPSNAP3B (nipsnap homolog 3B)
- NMRK2 (nicotinamide riboside kinase 2)
- NMUR2 (neuromedin U receptor 2)
- NNT (nicotinamide nucleotide transhydrogenase)
- NRAP (nebulin related anchoring protein)
- OBSCN (obscurin, cytoskeletal calmodulin and titin-interacting RhoGEF)
- PDE4DIP (phosphodiesterase 4D interacting protein)
- PDLIM5 (PDZ and LIM domain 5)
- PERM1 (PPARGC1 and ESRR induced regulator, muscle 1)
- PLIN5 (perilipin 5)
- PPP1R1C (protein phosphatase 1 regulatory inhibitor subunit 1C)
- PRKN (parkin RBR E3 ubiquitin protein ligase)
- PTP4A1 (protein tyrosine phosphatase 4A1)
- QKI (QKI, KH domain containing RNA binding)
- R3HDM2 (R3H domain containing 2)
- RANBP10 (RAN binding protein 10)
- RCOR3 (REST corepressor 3)
- RNF34 (ring finger protein 34)
- RTN4IP1 (reticulon 4 interacting protein 1)
- RYR3 (ryanodine receptor 3)
- SACS (sacsin molecular chaperone)
- SFXN4 (sideroflexin 4)
- SGCD (sarcoglycan delta)
- SLC20A2 (solute carrier family 20 member 2)
- SLC25A20 (solute carrier family 25 member 20)
- SLC25A30 (solute carrier family 25 member 30)
- SLC25A34 (solute carrier family 25 member 34)
- SLC25A36 (solute carrier family 25 member 36)
- SLC25A42 (solute carrier family 25 member 42)
- SLCO5A1 (solute carrier organic anion transporter family member 5A1)
- SMYD1 (SET and MYND domain containing 1)
- TECRL (trans-2,3-enoyl-CoA reductase like)
- THRB (thyroid hormone receptor beta)
- TMEM38B (transmembrane protein 38B)
- TMEM65 (transmembrane protein 65)
- TNNI1 (troponin I1, slow skeletal type)
- TNNT1 (troponin T1, slow skeletal type)
- TPD52L1 (TPD52 like 1)
- TPM3 (tropomyosin 3)
- TRIM54 (tripartite motif containing 54)
- TTN (titin)
- UQCC1 (ubiquinol-cytochrome c reductase complex assembly factor 1)
- WDR37 (WD repeat domain 37)
- WIPF3 (WAS/WASL interacting protein family member 3)
- XCR1 (X-C motif chemokine receptor 1)
- XPO4 (exportin 4)
- ZBTB49 (zinc finger and BTB domain containing 49)
- ZFP3 (ZFP3 zinc finger protein)
- ZNF138 (zinc finger protein 138)
- ZNF383 (zinc finger protein 383)
- ZNF555 (zinc finger protein 555)
- ZNF556 (zinc finger protein 556)
- ZNF638 (zinc finger protein 638)
- ZNF658 (zinc finger protein 658)
- ZNF680 (zinc finger protein 680)
- ZNF749 (zinc finger protein 749)
- ZNF774 (zinc finger protein 774)
- ZNF843 (zinc finger protein 843)
- ZSCAN30 (zinc finger and SCAN domain containing 30)
- ZSCAN31 (zinc finger and SCAN domain containing 31)
- ZXDC (ZXD family zinc finger C)
